microRNA set: regulation of skeletal muscle adaptation
Species: Homo sapiens
Database: miEAA, miRPathDB GO Biological process mature

microRNAs (2):
hsa-miR-100-5p, hsa-miR-145-5p
